Gene list: mmu-miR-3091-5p
Species: Mus musculus
Database: Enrichr library TargetScan microRNA 2017
Set type: predicted targets of a microRNA
Resource: http://www.targetscan.org/

Genes (1236):
2510039O18Rik, 2900026A02Rik, A4gnt, Aak1, Aard, Aass, Dcc, Abcd2, Abi3bp, Abl2, Abra, Acbd4, Ace, Ackr4, Acsl1, Acsl5, Acss1, Acvr2b, Adam19, Adamts15, Adamts17, Adamts5, Adamts8, Adamtsl1, Adap1,
Adck1, Adcy1, Adcy9, Add2, Adgra2, Adgrf2, Adgrf5, Adipoq, Adprs, Aebp2, Aff1, Aff3, Agpat1, Agpat3, Ahcyl2, Akap10, Akna, Akt3, Alg13, Alx4, Ammecr1l, Amot, Ampd2, Angpt4, Ankrd22,
Ankrd28, Ankrd33b, Ankrd34a, Ankrd34c, Ankrd50, Ankrd52, Anp32a, Antxr2, Anxa8, ANXA8L1, Ap1s2, Ap1s3, Ap3d1, Ap3m1, Apbb2, Apmap, Aqp1, Aqp4, Arfgef1, Arhgap23, Arhgap26, Arhgap40, Arhgap5, Arhgef10, Arhgef38,
Arhgef4, Arl13a, Arl14ep, Arl15, Arl3, Arl6ip5, Armcx6, Arrb2, Artn, Asap2, Asb6, Asb8, Asph, Astn1, Asxl1, Asxl2, Ate1, Atf7ip2, Atg14, Atg2a, Atg4c, Atmin, Atp10b, Atp1a2, Atp1b4,
Atp2b3, Atp6v1e1, Atp8b4, Atxn7, Avil, Avpr1b, B3gnt9, B4galt5, Bach2, Bahcc1, Baiap3, Barhl1, Bbx, Bcap29, Bcap31, Bcat2, Bcl11a, Bcl6b, Bcl7a, Bcl7b, Bcorl1, Bdkrb2, Bean1, Bex4, Bltp3a,
Bmp7, Bmp8a, Bmpr1a, Bpnt2, Brd3, Btbd2, Btg2, BTN2A1, Bub3, C10ORF10, C10ORF105, C11ORF87, C11ORF95, C15ORF53, C17ORF100, C18ORF54, C1ORF116, C1ORF123, C2cd2, C2cd4a, C6ORF223, C9orf72, Cab39l, Cacna1c, Cacna1e,
Cacna1h, Cacng4, Cadm2, Calhm1, Calu, Camk1g, Camk2g, Camk4, Cap2, Card10, Cask, Castor1, Cavin1, Cbl, Cbll1, Cbln4, Cbr4, Cbx2, Cbx5, Ccdc6, Ccdc91, Cckar, Cckbr, Ccm2l, Ccnd3,
Ccng1, Ccng2, Ccr6, Cd209a, Cd247, Cd300a, Cd300e, Cd300lf, Cd300lg, Cd34, Cd5, Cd74, Cdh11, Cdh26, Cdh6, Cdon, Cds1, Cdsn, Cebpg, Cep350, Cep70, Cers6, Cfap263, Chac1, Chchd3,
Chchd6, Chd7, Chmp2b, Chpf, Chrm3, Chst10, Chsy1, Ciao3, Cisd3, Cldn12, Cldn19, Clec16a, Clec5a, Clip4, Clmn, Clock, Clpb, Clybl, Cmtm4, Cnksr3, Cnnm1, Cnnm2, Cnot6l, Cnr1, Cnst,
Cntln, Coch, Cog3, Col11a2, Col14a1, Col19a1, Col23a1, Col4a2, Col4a4, Corin, Coro6, Cpeb2, Cped1, Cpne7, Cracr2b, Creb1, Creb3, Creb5, Crebl2, Creg2, Crem, Cripto, Crls1, Crppa, Crtap,
Crtc1, Crtc3, Csk, Csn2, Csnk1g1, Csnk2a2, Ctdspl2, Ctsd, Ctse, Cul2, Cux1, Cwc25, Cxadr, Cyp1a2, D630045J12Rik, Daam2, Dapk2, Dazap1, Dcaf11, Dclk1, Dcp2, Dcx, Ddhd1, Ddhd2, Ddit4l,
Dennd2d, Dennd5b, Derl2, Dgat1, Dgkd, Dgkh, Dhx35, Diaph2, Dicer1, Dio2, Disc1, Dlc1, Dmrtc2, Dnaaf19, Dnajb2, Dnajb5, Dnajc12, Dnajc14, Dnajc18, Dnajc8, Dner, Dnm1l, Dnmt3a, Dock2, Dock3,
Dok6, Dpy19l4, Dpysl2, Dram1, Drc11, Dsp, Dtna, Dtx3l, Dusp19, Dvl2, Dyrk1a, Dyrk2, E2f8, Eaf1, Eda, Edf1, Edn3, Efcab3, Efr3b, Egln1, Egln3, Eif1ax, Eif2ak3, Eif2s1, Eif3c,
EIF3CL, Eif4b, Eif4ebp2, Eif4enif1, Elavl3, Elfn2, Eloa, Elob, Elovl4, Elovl6, Elp3, Eml1, Enoph1, Enpp1, Enpp5, Entpd7, Entrep2, Ep300, Epb41l5, Epha10, Epha5, Ephb4, Drc3, Erc2, Ergic1,
Ergic3, Esm1, Esr1, Etf1, Ets2, Etv5, Exoc6, Ext2, F9, Fads2, Fam124a, Fam131b, Fam13a, Fam204a, Fam220a, Fam229b, Fam43b, Fam53b, Fam81a, Fam89b, Fam98a, Fat3, Faxc, Fbln5, Fbxl18,
Fbxl20, Fbxl7, Fbxo32, Fbxo42, Fbxw2, Fcamr, Fcer2a, Fchsd1, Fgf1, Fgf13, Fgf14, Fgf6, Fgfr1, Fkbp5, Fmn1, Fmnl3, Fnip1, Foxa3, Foxi2, Foxj2, Foxk2, Foxl1, Foxn4, Foxp2, Foxq1,
Foxr2, Frat1, Frmd5, Fscn1, Fut7, Fxn, Fzd4, Fzd5, G3bp2, Gab2, GAB4, Gabre, Gabrg3, Gadd45gip1, Gal3st3, Galnt9, Galr1, Ganc, Gdap1, Gdf11, Gfpt1, Gfra1, Gfra4, Gimap4, Gja5,
Glce, Glg1, Glra3, Gltp, Gm20552, Gnao1, Gnb1l, Gng4, Gnl1, Gpc2, Gpd1l, Gpr173, Gpr55, Gpr83, Gpr85, Gprc5b, Gramd2b, Gria1, Gria3, Gria4, Grik3, Grina, Grk6, Grm5, Grpr,
Gse1, Gucd1, Gucy1a1, H2bc26, H2bc8, H6pd, Habp2, Hapln4, Haus2, Hcfc1, Hcfc2, Hdac7, Heg1, Helz, Hemk1, Heph, Herpud2, Hexim1, Hic1, Hic2, Hif1an, Hipk2, HLA-DOA, Hmgxb4, Homer2, Cpd,
Hoxa10, Hoxd3, Hpgds, Hps1, Hps3, Hs6st3, Hsd17b12, Hunk, Hyal2, Ice2, Iffo2, Ifnar1, Ifrd2, Igf1r, Igf2bp3, Igfbp3, Iglon5, Il20, Il2rb, Ildr2, Ina, Inka2, Insr, Ip6k2, Ipo11,
Ipo9, Iqce, Iqsec2, Irf4, Irgq, Isoc1, Itm2c, Itpr2, Ivl, Jakmip3, Jcad, Josd1, Jun, Kalrn, Kansl1, Kazn, Kbtbd11, Kcmf1, Kcna1, Kcna7, Kcnc1, Kcnd2, Kcnip3, Kcnj13, Kcnj3,
Kcnk5, Kcnma1, Kcnn3, Kcnq3, Kcnq5, Kcns1, Kcp, Kctd12, Kctd15, Kctd17, Kdm2a, Kdsr, KIAA0930, KIAA1522, Kidins220, Kif1a, Kif21b, Kif3a, Kif5c, Kit, Klf13, Klf16, Klf6, Klhdc8b, Klhl15,
Klhl31, Klhl42, Klk5, Kpna6, Kprp, Krt13, Krt80, Ksr2, L1cam, Lage3, Lair1, Lamp5, Large1, Larp1b, Larp6, Lcor, Lcorl, Ldb3, Ldlrad4, Leprotl1, Lifr, Lin28a, LINC00598, Lipc, Lix1,
Lox, Lpar5, Lpgat1, Lpl, Lpp, Lrat, Lrp1b, Lrp8, Lrrc14, Lrrc3b, Lrrk2, Lsamp, Lsm11, Lsm14a, Lss, Lta, LTO1, Ly6e, Lynx1, Lypd1, Lyve1, Lzts1, Mab21l3, Maea, Maf,
Mal2, Mamdc2, Maml3, Man1b1, Man2a2, Maneal, Map2, Map3k1, Map3k14, Map3k21, Map3k3, Mapk10, Mapk14, Mapk4, Mapk6, Mapk9, Mapre1, Marchf6, Marcks, Mbnl1, Mbnl3, Mccc2, Mcm10, Mctp2, Mcts1,
Mdfi, Mdfic, Meak7, Mecr, Med22, Med27, Mef2a, Mef2c, Megf10, Met, Metrnl, Mettl13, Mex3a, Micos10, Midn, Mier1, Mip, Mitf, Mmp14, Mmp16, Mob1b, Mpp4, Mpped2, Mprip, Mras,
Mrpl17, Mrpl49, Mrtfb, Msrb3, Mtch1, Mtch2, Mtcl1, Mtm1, Mtmr4, Mtnr1b, Mtpn, Mtus2, Muc4, Mxd4, Myct1, Mylk3, Mylk4, Myo1b, Myo5c, Myocd, Mysm1, Myt1, N4bp2, Naa50, Naa60,
Naaladl2, Naif1, Nalf1, Nav2, Ncald, Ncr1, Nde1, Ndfip1, Ndn, Ndor1, Ndst3, Necab1, Negr1, Nell2, Nemp2, Neto1, Neurod1, Nexmif, Nfam1, Nfib, Nfkbiz, Niban1, Nkd1, Nktr, Nkx2-9,
Nlgn3, Nln, Nmnat2, Nmt1, Arc, Npas3, Nptx1, Nrarp, Nrip3, Nrp1, Ntn1, Nudcd3, Nudt16, Nudt19, Oc90, Odc1, Ogdh, Onecut2, Opa3, Os9, Osbp, Osbpl7, Otub1, Otud6b, Oxtr,
P2rx7, Pabir2, Pacs1, Padi3, Pak2, Palmd, Pan3, Papolg, Pappa2, Pard3, Parm1, Parp12, PBOV1, Pcbp2, Pcdh17, Pcp4, Pcsk1, Pcsk5, Pdcd11, Pdcd6ip, Pde11a, Pde6d, Pde6h, Pde7b, Pdk3,
Pdk4, Pdpn, Pdxk, Pdzd4, Peg3, Per2, Pex19, Pfkfb3, Pfn1, Pgr, Pgrmc2, Phf20l1, Phf21b, Phka2, Phkg2, Phldb2, Pi15, Picalm, Pign, Pik3c2b, Pik3c3, Pitpna, Pitpnm3, Pitx2, Pkhd1l1,
Pla2g4c, Pla2g4e, Pla2g4f, PLAC4, Plag1, Pld5, Plekha2, Plekhg5, Plscr3, Plxnb1, Pml, Pmm2, Pnma3, Poc1a, Podnl1, Pof1b, Poldip2, Poldip3, Polr1d, Pou2af1, Pou2f1, Pou2f3, Pou3f1, Ppara, Ppargc1b,
Ppm1e, Ppm1h, Ppp1r12b, Ppt1, Ppt2, Pptc7, Prep, Prickle2, Prkar1b, Prkca, Prkcb, Prkg1, Prlr, Prnd, Proser1, Prph2, Prph, Prrg1, Prrg4, Prss23, Prtg, Psapl1, Psd3, Psme3, Psmg3, Ptar1,
Ptgis, Ptprb, Ptprj, Ptprn2, Ptprt, Pus7l, Tns1, Pycr2, Pygb, Qki, Rab11fip2, Rab11fip3, Rab11fip4, Rab3b, Rab3gap1, Rabl6, Racgap1, Rad51d, Rai14, Ralgapa2, Ralgps1, Ramp3, Ranbp17, Rap1gds1, Rasa3,
Rasgrf1, Rasgrp3, Rasgrp4, Rasl11b, Rassf10, Rbfox3, Rbms3, Rcc1, Rd3, Rdx, Ret, Rfk, Rfx2, Rfx5, Rgs18, Rgs3, Rgs6, Rhob, Rhot2, Rin2, Riox2, Ripk3, Ripply3, Rnd2, Rnf115,
Rnf182, Rnf34, Rnf41, Rnf44, Rnf5, Rnft2, Rnls, Robo2, Rorb, Rpgrip1l, Rprd1a, Rprd1b, Rps6ka3, Rps6ka5, Rragd, Rreb1, RSPH3, Rspo4, Rtl3, Rtl9, Rufy2, Rufy4, Runx1, Runx1t1, Runx3,
Rxra, S100a16, Samd12, Samd4, Samd4b, Samd5, Sanbr, Sbf1, Sbspon, Scaf11, Scamp5, Scara3, Scarb2, Scn4b, Scn9a, Scrt1, Sdc1, Sdc3, Sdk2, Sdr16c5, Sec16a, Sec22b, Selenoo, Sema4g, Sema6a,
Senp5, Septin5, Serpinb7, Serpine1, Sestd1, Setd2, Setd5, Setd7, Sfmbt2, Sfrp2, Sfrp5, Sft2d3, Sgcd, Sgsm3, Sh3bp2, Sh3pxd2a, Shb, Shc1, Shisa7, Shisa9, Shisal1, Siah3, Sipa1l3, Sirt3, Slamf8,
Slc12a1, Slc12a3, Slc17a6, Slc1a2, Slc1a7, Slc23a1, Slc24a4, Slc25a18, Slc25a22, Slc25a36, Slc26a2, Slc26a7, Slc26a9, Slc2a13, Slc30a10, Slc35f4, Slc35f6, Slc35g1, Slc36a1, Slc38a3, Slc41a2, Slc44a5, Slc46a1, Slc46a3, Slc4a1,
Slc4a7, Slc5a3, Slc66a1, Slc67a2, Slc6a19, Slc6a6, Slc6a8, Slc7a1, Slc7a2, Slc8a2, Slc9a1, Slit1, Sltm, Smad2, Smarcd2, Smc1b, Smpd4, Smurf1, Smyd1, Snap23, Snrk, Sntb1, Sntb2, Snx10, Snx16, Sobp,
Socs4, Socs5, Sorcs2, Sp4, Sp7, Spag7, Spata6, Spats2l, Spcs3, Spdl1, Spef2, Spidr, Spin1, Spry3, Sptan1, Srek1ip1, Srgap1, Srgap2, Srgap3, Srrm3, Srsf1, Srsf6, Ssh1, Ssh2, Sspn,
Ssr1, St3gal1, St6gal1, St6galnac4, St8sia3, Stag2, Stat3, Steap2, Stimate, Stn1, Strn, Stum, Stx16, Stx17, Stx1b, Stxbp4, Styx, Sv2b, Swap70, Syn2, Syne1, Syngr1, Syngr2, Synpo2l, Sypl2,
Sys1, Syt3, Syt7, Sytl5, Szt2, Tab3, Tafa5, Tagap, Tal1, Tanc2, Taok1, Tapt1, Tbc1d14, Tbc1d22a, Tbc1d2b, Tbc1d5, Tbcel, Tbl1xr1, Tceal8, Tcf15, Tcf7, Tcf7l2, Tenm4, Tent5a, Tent5b,
Tent5c, Tfcp2l1, Tfe3, Tgds, Tgfa, Tgfbi, Thap2, Thsd4, Ticam2, Ticrr, Tjp2, Tkfc, Tlcd3a, Tlcd3b, Tlcd4, Tmed5, TMED7-TICAM2, Tmem108, Tmem109, Tmem114, Tmem120b, Tmem125, Tmem127, Tmem135, Tmem164,
Tmem169, Tmem19, Tmem218, Tmem235, Tmem236, Tmem248, Tmem263, Tmem41b, Tmem53, Tmem74, Tmem86b, Tmf1, Tmppe, Tmprss11b, Tmprss13, Tmtc3, Tnfaip1, Tnfaip2, Tnfrsf12a, Tnfrsf19, Tnfrsf4, Tnfrsf9, Tnip2, Tollip, Tor1aip2,
Tox4, Tpm3, Traf3, Tram1, Tram2, Trdmt1, Trim21, Trim25, Trim38, Trim39, Trim62, Triobp, Triqk, Trp53inp1, Trpa1, Trps1, Tsc22d3, Tsen15, Tshz2, Tsku, Tslp, Ttc39b, Ttpal, Tuft1, Tulp4,
Tvp23b, TVP23C, Twist1, Txlna, Txnl4a, Tyr, U2surp, Uba6, Ube2d2a, Ube2k, Ube2w, Ubn2, Ubox5, Ubqln4, Ubtd2, Ucp2, Uhmk1, Unc5c, Unc80, Unkl, Usp31, Usp37, Usp49, Ust, Utp25,
Utrn, Vash1, Vasp, Vcf1, Vdr, Vil1, Vps53, Vwa3a, Vwa5b1, Wasl, Wbp2, Wdfy1, Wdr1, Wdr64, Wfikkn2, Wipf2, Wnk1, Wnk3, Wnt3a, Wnt5a, Xkr6, Xylt1, Yaf2, Yipf1, Ythdc2,
Ywhaq, Zbtb11, Zbtb41, Zc3h12d, Zc4h2, Zer1, Zfat, Zfp143, Zfp276, Zfp280d, Zfp365, Zfp488, Zfp512b, Zfp583, Zfp629, Zfp652, Zfp704, Zfx, Zfyve28, Zic2, Zkscan8, Zmat3, Zmiz1, Zmym6, ZNF213,
ZNF282, ZNF398, ZNF565, ZNF572, ZNF585B, ZNF831, Zranb1, Zscan30
